Zinc fingers NFX1-type
Homo sapiens, HGNC gene groups

The following pattern describes the NFX1-type zinc finger:  C-X(1-6)-H-X-C-X3-C(H/C)-X(3-4)-(H/C)-X(1-10)-C  where X can be any amino acid, and numbers in brackets indicate the number of residues. The two position can be either His or Cys. This central cysteine-rich portion encodes the DNA-binding domain which is highly conserved in eukaryotes.

Identifier: HGNC group 3606
Parent terms: subgroup of Zinc fingers

Members (3):
- NFX1 (nuclear transcription factor, X-box binding 1)
- NFXL1 (nuclear transcription factor, X-box binding like 1)
- ZNFX1 (zinc finger NFX1-type containing 1)
